Organism: Mus musculus
Source: Mouse Genome Informatics, Mammalian Phenotype annotations of single-gene genotypes

Genes whose perturbation gives this phenotype (21):
- Ap1b1 (adaptor protein complex AP-1, beta 1 subunit): Ap1b1<b2b1660Clo>/Ap1b1<b2b1660Clo>
- b2b1146Clo: b2b1146Clo/b2b1146Clo
- b2b1700Clo: b2b1700Clo/b2b1700Clo
- b2b227Clo: b2b227Clo/b2b227Clo
- Ccdc39 (coiled-coil domain containing 39): Ccdc39<b2b1304Clo>/Ccdc39<b2b1304Clo>; Ccdc39<b2b1735Clo>/Ccdc39<b2b1735Clo>
- Ciroz (ciliated left-right organizer protein containing ZP-N domains): Ciroz<b2b1167Clo>/Ciroz<b2b1167Clo>
- Cntrl (centriolin): b2b1468Clo/b2b1468Clo
- Daw1 (dynein assembly factor with WDR repeat domains 1): Daw1<b2b1116Clo>/Daw1<b2b1116Clo>
- Dnaaf11 (dynein axonemal assembly factor 11): Dnaaf11<tm1.2Hmd>/Dnaaf11<tm1.2Hmd> PMID:27353389
- Dnaaf2 (dynein, axonemal assembly factor 2): Dnaaf2<tm1.1Mkis>/Dnaaf2<tm1.1Mkis> PMID:23525783
- Dnaaf3 (dynein, axonemal assembly factor 3): Dnaaf3<b2b1739Clo>/Dnaaf3<b2b1739Clo>
- Dnaaf4 (dynein axonemal assembly factor 4): Dnaaf4<b2b811.1Clo>/Dnaaf4<b2b811.1Clo>
- Dnaaf5 (dynein, axonemal assembly factor 5): Dnaaf5<em1Slb>/Dnaaf5<em1Slb> PMID:37104040; Dnaaf5<em1Slb>/Dnaaf5<em2Slb> PMID:37104040
- Dnah11 (dynein, axonemal, heavy chain 11): Dnah11<b2b1203Clo>/Dnah11<b2b1203Clo>; Dnah11<b2b1727Clo>/Dnah11<b2b1727Clo>; Dnah11<b2b1468.2Clo>/Dnah11<b2b1468.2Clo>
- Dnah5 (dynein, axonemal, heavy chain 5): Dnah5<Tg1Htz>/Dnah5<Tg1Htz> PMID:11912187; Dnah5<b2b601Clo>/Dnah5<b2b601Clo>; Dnah5<b2b1003Clo>/Dnah5<b2b1003Clo>; 5 more
- Dnai1 (dynein axonemal intermediate chain 1): Dnai1<b2b1526Clo>/Dnai1<b2b1526Clo>
- Dnai2 (dynein axonemal intermediate chain 2): Dnai2<b2b3405Clo>/Dnai2<b2b3405Clo>
- Odad2 (outer dynein arm docking complex subunit 2): Odad2<b2b643Clo>/Odad2<b2b643Clo> PMID:23849778; Odad2<b2b227.1Clo>/Odad2<b2b227.1Clo>
- Odad3 (outer dynein arm docking complex subunit 3): Odad3<b2b1885Clo>/Odad3<b2b1885Clo>
- Pcsk5 (proprotein convertase subtilisin/kexin type 5): Pcsk5<b2b1549Clo>/Pcsk5<b2b1549Clo>
- Spag17 (sperm associated antigen 17): Spag17<tm1d(KOMP)Wtsi>/Spag17<tm1d(KOMP)Wtsi> PMID:23418344

Phenotype: immotile respiratory cilia
failure of the multiple epithelial tiny, motile hair-like projections of the repiratory tract epithelium to beat with a characteristic whip-like pattern in order to promote transport of fluids and other cells across the epithelium of the respiratory tract
Identifier: MP:0011649
Synonyms: immotile respiratory cilium
Parent terms: is a abnormal respiratory motile cilium physiology
